Organism: Macaca mulatta
Source: Gene Ontology annotations
Aspect: biological process
Evidence codes: IBA biological aspect of ancestor; IEA electronic annotation; ISS sequence or structural similarity

Genes annotated directly (6):
- CYP2W1 (cytochrome P450 family 2 subfamily W member 1): involved in, IBA; IEA
- CYP4F11 (cytochrome P450 family 4 subfamily F member 11): involved in, ISS
- FMO2 (flavin containing dimethylaniline monoxygenase 2): involved in, IBA; IEA
- GSTA4 (glutathione S-transferase alpha 4): involved in, IBA; IEA
- GSTP1 (glutathione S-transferase pi 1): involved in, IEA; ISS
- NR1I2 (nuclear receptor subfamily 1 group I member 2): involved in, IEA; ISS

Genes annotated directly: involved in, IEA (36):
- A0A1D5Q1A9
- A0A5F7ZXU2
- AADAC (arylacetamide deacetylase)
- ABCB11 (ATP binding cassette subfamily B member 11)
- ABHD10 (abhydrolase domain containing 10, depalmitoylase)
- AHR (aryl hydrocarbon receptor)
- AHRR (aryl-hydrocarbon receptor repressor)
- AOX1 (aldehyde oxidase 1)
- ARNT (aryl hydrocarbon receptor nuclear translocator)
- ARNT2 (aryl hydrocarbon receptor nuclear translocator 2)
- BPHL (biphenyl hydrolase like)
- CYP1A1 (cytochrome P450 family 1 subfamily A member 1)
- CYP1A2 (cytochrome P450 family 1 subfamily A member 2)
- CYP1B1 (cytochrome P450 family 1 subfamily B member 1)
- CYP26A1 (cytochrome P450 family 26 subfamily A member 1)
- CYP26B1 (cytochrome P450 family 26 subfamily B member 1)
- CYP2C18 (cytochrome P450 family 2 subfamily C member 18)
- CYP2C19 (cytochrome P450 family 2 subfamily C member 19)
- CYP2C76 (cytochrome P450 family 2 subfamily C member 76)
- CYP2C8 (cytochrome P450 family 2 subfamily C member 8)
- CYP2C9 (cytochrome P450, family 2, subfamily C, polypeptide 43)
- CYP2C93 (cytochrome P450 family 2 subfamily C member 93)
- CYP46A1 (cytochrome P450 family 46 subfamily A member 1)
- FMO5 (flavin containing dimethylaniline monoxygenase 5)
- GSTO2 (glutathione S-transferase omega 2)
- LOC720405 (UDP-glucuronosyltransferase 2A2)
- RBBP9 (RB binding protein 9, serine hydrolase)
- RORA (RAR related orphan receptor A)
- S100A12 (S100 calcium binding protein A12)
- SULT1B1 (sulfotransferase family 1B member 1)
- SULT1C3 (sulfotransferase family 1C member 3)
- SULT1C4 (sulfotransferase family 1C member 4)
- SULT2A1 (sulfotransferase family 2A member 1)
- TPMT (thiopurine S-methyltransferase)
- UGT1A1 (UDP glucuronosyltransferase 1 family, polypeptide A1)
- UGT2A3 (UDP glucuronosyltransferase family 2 member A3)

Genes annotated directly: involved in, IBA (19):
CYP2G2, CYP2B6, CYP2R1, LOC678688, A0A5F7ZH34, F6Z1B3, CYP2A29, CYP2U1, GSTA3, CYP2D6, A0A5F7ZNA4, LOC114675607, CYP2S1, CYP2E1, CYP2J2, CYP2A23, LOC678691, CYP2A24, FMO4

Further genes annotated to more specific terms (11):
UPP2, PRKCE, AKR1C1, DPYD, CYP1D1, NUDT15, GSTM2, CYP3A43, AS3MT, GSTM4, HEMK2

GO term: xenobiotic metabolic process
The chemical reactions and pathways involving a xenobiotic compound, a compound foreign to the organism exposed to it. It may be synthesized by another organism (like ampicilin) or it can be a synthetic chemical.
Identifier: GO:0006805
Synonyms: xenobiotic metabolism
Parent terms: is a metabolic process; part of cellular response to xenobiotic stimulus
Child terms with annotated genes: arsonoacetate metabolic process (2); xenobiotic catabolic process (17)
